type I transforming growth factor beta receptor binding
Homo sapiens, Harmonizome dataset GO Molecular Function Annotations 2023

Interacting selectively and non-covalently with a type I transforming growth factor beta receptor. (Gene Ontology, GO_0034713)

Link: http://amigo.geneontology.org/amigo/term/GO:0034713
Set type: molecular function
Association: gene-molecular function associations from curated gene annotations
Measurement: association by literature curation

Genes (10):
- ENG (endoglin)
- FERMT2 (FERM domain containing kindlin 2)
- FKBP1A (FKBP prolyl isomerase 1A)
- LRG1 (leucine rich alpha-2-glycoprotein 1)
- SMAD2 (SMAD family member 2)
- SMAD6 (SMAD family member 6)
- SMAD7 (SMAD family member 7)
- TGFB1 (transforming growth factor beta 1)
- TGFB3 (transforming growth factor beta 3)
- TGFBR2 (transforming growth factor beta receptor 2)
